Organism: Mus musculus
Source: Gene Ontology annotations
Aspect: molecular function
Evidence codes: IBA biological aspect of ancestor; IDA direct assay; IEA electronic annotation; ISO sequence orthology; ISS sequence or structural similarity

Genes annotated directly (8):
- Arl6 (ADP-ribosylation factor-like 6): enables, ISS PMID:10508919
- Parp1 (poly (ADP-ribose) polymerase family, member 1): enables, IDA PMID:24550317; ISO
- Parp11 (poly (ADP-ribose) polymerase family, member 11): enables, ISS; IBA; IEA; ISO
- Parp12 (poly (ADP-ribose) polymerase family, member 12): enables, ISS; IBA; IEA; ISO
- Parp3 (poly (ADP-ribose) polymerase family, member 3): enables, IEA; ISO
- Sirt6 (sirtuin 6): enables, IDA (has input Trim28) PMID:25247314; IDA (has input Smarcc2) PMID:31216030; IEA; ISO
- Tiparp (TCDD-inducible poly(ADP-ribose) polymerase): enables, IBA; IEA; ISO
- Tnks2 (tankyrase, TRF1-interacting ankyrin-related ADP-ribose polymerase 2): enables, ISS; ISO

Genes annotated directly: enables, ISS; IEA; ISO (7):
Parp10, Parp14, Parp16, Parp2, Parp4, Parp8, Tnks

Shown not to apply (1):
- Zc3hav1 (zinc finger CCCH type, antiviral 1): enables, ISS

Further genes annotated to more specific terms (9):
Arf4, Art1, Art2b, Art3, Art4, Art5, Parp6, Parp9, Sirt4

GO term: NAD+-protein mono-ADP-ribosyltransferase activity
Catalysis of the reaction: amino acyl-[protein] + NAD+ = H+ + (ADP-D-ribosyl)-amino acyl-[protein] + nicotinamide.
Identifier: GO:1990404
Synonyms: protein ADP-ribosylase activity; protein mono-ADP-ribosyltransferase activity
Parent terms: is a pentosyltransferase activity; is a catalytic activity, acting on a protein
Child terms with annotated genes: NAD+-protein-arginine ADP-ribosyltransferase activity (7); NAD+-protein-C-terminal glycine ADP-ribosyltransferase activity (1); NAD+-protein-cysteine ADP-ribosyltransferase activity (6); NAD+-protein-lysine ADP-ribosyltransferase activity (5); NAD+-protein-serine ADP-ribosyltransferase activity (2); NAD+-protein-aspartate ADP-ribosyltransferase activity (12); NAD+-protein-glutamate ADP-ribosyltransferase activity (11); NAD+-protein-tyrosine ADP-ribosyltransferase activity (1); NAD+-protein-histidine ADP-ribosyltransferase activity (1)
